YY1
Homo sapiens, Enrichr library Transcription Factor PPIs

Set type: proteins that physically interact with the named protein or belong to its complex

Genes (120):
PLK1, MYC, CRKL, BAP1, NFE2L2, TP53, SIN3A, NEDD4L, ZNF830, INO80, SLC39A7, ELAVL1, ACTB, KAT2B, SUMO1, XRCC6, XRCC5, RB1, ATF7, HDAC2, MTA2, ZFP42, SMARCA4, YAF2, TFCP2,
SP1, EP300, EED, APP, SPRY1, PPIA, NR1H2, HSPA5, SMAD4, FKBP1A, INO80B, INO80E, CBX2, TESK1, SREBF1, NEDD4, GRN, FKBP3, HDAC3, NFKB1, PHC3, NUCLEOLIN, SIRT5, RELB, H4C1,
RAF1, TFAP2A, NFRKB, UHRF2, SMAD1, RUVBL1, CTCF, MCRS1, ACTL6A, NOTCH1, CREBBP, TAT, ATF2, HDAC1, RUVBL2, PRMT1, ACTR8, DDX3X, HOXA11, JUND, E2F3, NPM1, ZRANB2, SMAD2, E2F2,
MAX, ZNF232, INO80C, TERF2, ZNF638, BRCA1, SP3, SNU13, TCF3, UCHL5, HDAC4, MDM2, PSMD9, EZH2, FOXP3, RYBP, MTOR, UBC, GON4L, JUNB, BCL6, HSPA4, CREB1, ARRB1, SKP2,
WDHD1, HDAC5, SUMO2, HCFC1, TERF1, SMARCAD1, SMAD3, MECP2, ZNF24, INO80D, CDKN2A, SAP30, FOS, ILF3, DDX5, SUMO3, PRKDC, ATF6, TFPT, ACTR5
